Organism: Canis lupus familiaris
Source: Gene Ontology annotations
Aspect: biological process
Evidence codes: IEA electronic annotation

Genes annotated directly (2):
- TAF10 (TATA-box binding protein associated factor 10): involved in, IEA
- BMP7 (bone morphogenetic protein 7): involved in, IEA

GO term: allantois development
The process whose specific outcome is the progression of an allantois over time, from its formation to the mature structure.
Identifier: GO:1905069
Parent terms: is a extraembryonic membrane development
